# alcohol dehydrogenase (NAD+) activity

Organism: Canis lupus familiaris
Source: Gene Ontology annotations
Aspect: molecular function
Evidence codes: IBA biological aspect of ancestor; IEA electronic annotation

Catalysis of the reaction: an alcohol + NAD+ = an aldehyde or ketone + NADH + H+.

Genes annotated directly (5):
- LOC100856533 (alcohol dehydrogenase E chain): enables, IEA
- ADHFE1 (alcohol dehydrogenase iron containing 1): enables, IEA; IBA
- ADH5 (alcohol dehydrogenase 5 (class III), chi polypeptide): enables, IEA; IBA
- ADH4 (alcohol dehydrogenase 4 (class II), pi polypeptide): enables, IBA; IEA
- DHRS9 (dehydrogenase/reductase 9): enables, IEA

Further genes annotated to more specific terms (11):
RDH12 RDH10 HSD17B6 SDR16C5 SORD DHRS3 DHRS7C SDR9C7 RDH8 LOC100856515 RDH5

Identifier: GO:0004022
Synonyms: aldo-keto reductase (NAD) activity
Parent terms: is a alcohol dehydrogenase [NAD(P)+] activity
Child terms with annotated genes: L-iditol 2-dehydrogenase (NAD+) activity (1); all-trans-retinol dehydrogenase (NAD+) activity (13)
